Organism: Mus musculus (genes given as human orthologs)
Source: Harmonizome dataset Allen Brain Atlas Adult Mouse Brain Tissue Gene Expression Profiles
Set type: tissue
Association: gene-tissue associations by differential expression of gene across tissues
Measurement: gene expression by in situ hybridization

High expression (122):
TEDDM1, GLTPD2, PALS1, PTGER2, RIGI, SLC37A2, MBD5, PAQR5, CDC6, EXD1, PLCXD3, BLOC1S6, PMS1, ARMCX6, GLYCTK, ALDH1A1, PAFAH1B3, KLHL18, RIDA, TPH2, GALNT4, RRAGA, LIX1, AGTR2, SEC24A,
EVA1C, SLC46A2, EN1, FOXA1, SLC6A3, DNAJA3, GUCY2C, KIF3A, NLRP6, SLC6A4, SLC10A4, TSHR, UMOD, MCEMP1, SLC18A2, SPEM1, EEF1E1, COLGALT2, BBS5, FAM169A, MANSC4, KRT4, SLC35G2, HK1, ZNF384,
RBPJ, CD3G, LMLN, SELE, RPL12, NTSR1, SLC9B2, CAMP, SORD, EFCAB11, NANOS3, SLC35H1, CHRNB3, DBX1, CCDC89, CCL28, SLC10A2, TEX35, DDX56, CLRN3, DNAJC9, LOC100129520, GCH1, ERAP1, CYP2F1,
MOB3A, KCND3, CRBN, DDC, PAX5, ARMC6, BCL2, LRRC69, MRPL22, HAUS2, SLC23A3, CHIC2, TEKTL1, PDILT, MOS, BPNT1, CACNA2D2, G6PC3, ALDH5A1, STAT6, SCIN, TRIM7, MMP23B, RPUSD4, ELAVL2,
TMEM65, MICOS10, CLPTM1L, CCDC158, FAM184A, WDR75, PRKRA, SLAIN2, PTTG1, SLC22A3, NTN1, ARHGEF11, IL22RA1, TEFM, RIPK3, TTC23L, ANXA10, CYP2S1, ALDH1L1, NR1I3, NDUFAF2, ANKRD34B

Low expression (157):
GCFC2, GLIPR2, SYCP1, GNA14, AXIN2, INSRR, SPTLC3, MAP3K14, IFI44L, MTHFS, SLC16A8, TEX28, CASP16P, PLCB2, OXNAD1, SSMEM1, MZF1, CBR4, UGT2B7, CUZD1, GTF2A1, SKA1, C6orf15, CAPG, S100A13,
HUS1B, MID1, SPIB, MAFB, QRICH1, PLIN1, TP73, ADAM21, HOXB3, MRC2, TXNDC2, STPG3, C9orf50, COX7A1, MYCL, ADAM11, VEGFC, UMODL1, FNDC3B, RIPOR3, ANKRD22, GPR35, PTER, PTGES3L, SUMO3,
GRPEL2, C1orf162, MOCOS, PRR15L, SLC46A1, SPTB, CDCA2, RILP, TMEM215, DENND4C, PHETA2, GSC2, GCNT3, CYSLTR2, LBR, UNC13D, GKN1, GLOD5, ADAMTS15, SLC11A1, OTUB2, ADAMTS8, GPRC5A, HSCB, BAZ1A,
SAPCD2, GPR15, TMEM236, OSMR, HS1BP3, NUPR2, B4GALT4, NEK3, IGFN1, CHST9, ANTXRL, PTPN7, EEF2KMT, UNC5C, ADAMDEC1, TMOD4, ARTN, TBX4, LHX6, PCDHGB2, MYO1E, IGFBP1, RNFT1, C19orf67, TGM6,
GK5, EIF2A, IL18RAP, PCDHGA1, DBX2, PKP2, TXK, MSTN, KCNV1, COL7A1, EPHA1, LCN10, TNFRSF8, RNF212, ZNF605, CDK1, MDFIC, HIGD1C, LPP, FOXA3, BDKRB2, SPMIP8, ACVR1C, DRC5, CES5A,
GOLGA4, NTRK1, AQP2, HK2, RWDD3, PIK3R1, SRA1, FIRRM, SLURP1, GMNC, USP28, CEP57L1, ZNF800, PIP5K1B, MATN3, LY96, CNEP1R1, ADAM18, SSTR4, ANKRD2, FER1L5, MSH4, HAL, IL12RB2, MGAT4A,
NMUR2, HIVEP3, CENPI, ALPI, GZMA, PRX, TRAT1

Set: intermediate part of isB
